# response to ATP (GO:0033198)

Organism: Homo sapiens
Source: miEAA, GO Annotations indirect mature

microRNAs (147):
hsa-miR-4673 hsa-miR-301a-3p hsa-miR-6807-5p hsa-miR-6849-3p hsa-miR-6749-3p hsa-miR-3666 hsa-miR-339-5p hsa-miR-589-3p hsa-miR-4252 hsa-miR-4786-5p hsa-miR-3974 hsa-miR-422a hsa-miR-550b-2-5p hsa-miR-4682 hsa-miR-301b-3p hsa-miR-3921 hsa-miR-6880-3p hsa-miR-6821-3p hsa-miR-3191-5p hsa-miR-640 hsa-miR-19b-3p hsa-miR-548h-3p hsa-miR-3938 hsa-miR-5588-5p hsa-miR-3167
hsa-miR-4511 hsa-miR-6809-3p hsa-miR-1914-5p hsa-miR-548au-3p hsa-miR-520g-3p hsa-miR-4793-3p hsa-miR-454-3p hsa-miR-8073 hsa-miR-7847-3p hsa-miR-4524b-3p hsa-miR-3148 hsa-miR-4642 hsa-miR-7113-3p hsa-miR-544b hsa-miR-514b-3p hsa-miR-548z hsa-miR-877-3p hsa-miR-890 hsa-miR-1271-3p hsa-miR-125a-3p hsa-miR-4799-3p hsa-miR-5684 hsa-miR-186-5p hsa-miR-6889-3p hsa-miR-7159-3p
hsa-miR-4768-5p hsa-miR-3679-3p hsa-miR-34b-5p hsa-miR-378a-5p hsa-miR-216b-5p hsa-miR-196b-5p hsa-miR-433-5p hsa-miR-6778-3p hsa-miR-664a-5p hsa-miR-3133 hsa-miR-4470 hsa-miR-508-5p hsa-miR-4653-3p hsa-miR-2682-5p hsa-miR-19a-3p hsa-miR-150-5p hsa-miR-3978 hsa-miR-335-5p hsa-miR-34a-5p hsa-miR-3156-5p hsa-miR-4720-5p hsa-miR-6845-3p hsa-miR-4738-3p hsa-miR-130b-3p hsa-miR-6790-3p
hsa-miR-627-3p hsa-miR-520h hsa-miR-576-3p hsa-miR-4753-3p hsa-miR-301b-5p hsa-miR-6840-5p hsa-miR-142-3p hsa-miR-4722-5p hsa-miR-124-3p hsa-miR-4793-5p hsa-miR-4279 hsa-miR-186-3p hsa-miR-7161-3p hsa-miR-4768-3p hsa-miR-6888-5p hsa-miR-4482-3p hsa-miR-6515-3p hsa-miR-4683 hsa-miR-550a-3-5p hsa-miR-550a-5p hsa-miR-9-3p hsa-miR-6833-3p hsa-miR-518a-5p hsa-miR-30a-5p hsa-miR-6502-3p
hsa-miR-6716-3p hsa-miR-548ac hsa-miR-130a-3p hsa-miR-4715-3p hsa-miR-1233-3p hsa-miR-514a-3p hsa-miR-548bb-3p hsa-miR-1200 hsa-miR-6779-3p hsa-miR-660-3p hsa-miR-4491 hsa-miR-130b-5p hsa-miR-527 hsa-miR-4653-5p hsa-miR-301a-5p hsa-miR-3064-3p hsa-miR-4668-5p hsa-miR-4433a-3p hsa-miR-1-3p hsa-miR-4645-5p hsa-miR-766-3p hsa-miR-6720-5p hsa-miR-6512-3p hsa-miR-3934-5p hsa-miR-221-3p
hsa-miR-196a-5p hsa-miR-4657 hsa-miR-7703 hsa-miR-4794 hsa-miR-4312 hsa-miR-221-5p hsa-miR-4514 hsa-miR-764 hsa-miR-449c-5p hsa-miR-548d-3p hsa-miR-1324 hsa-miR-6124 hsa-miR-4671-3p hsa-miR-4692 hsa-miR-155-5p hsa-miR-4295 hsa-miR-4324 hsa-miR-218-1-3p hsa-miR-5193 hsa-miR-876-5p hsa-miR-146a-3p hsa-miR-136-5p
